Disease: Usher syndrome type 1G
Species: Homo sapiens
Database: Alliance of Genome Resources disease annotations
Description: An Usher syndrome type 1 that has material basis in caused by homozygous or compound heterozygous mutation in the USH1G gene on chromosome 17q25.
Identifier: DOID:0110834
Synonyms: USH1G; Usher syndrome type IG
Parent terms: is a Usher syndrome type 1
Evidence codes: IAGP association of genotype and phenotype; IEA electronic annotation

Associated genes (1):
- USH1G (USH1 protein network component sans): implicated via orthology, IEA based on Ush1g (Mmu) | implicated, IAGP
